Set: Signaling by Insulin receptor
Species: Homo sapiens
Database: Harmonizome dataset Reactome Pathways 2024
Link: https://reactome.org/PathwayBrowser/#/R-HSA-74752
Set type: pathway
Association: protein-pathway associations from curated pathways
Measurement: association by literature curation

Genes (81):
AKT2, ATP6AP1, ATP6V0A1, ATP6V0A2, ATP6V0A4, ATP6V0B, ATP6V0C, ATP6V0D2, ATP6V0E1, ATP6V0E2, ATP6V1A, ATP6V1B1, ATP6V1B2, ATP6V1C1, ATP6V1C2, ATP6V1D, ATP6V1E1, ATP6V1E2, ATP6V1F, ATP6V1G1, ATP6V1G2, ATP6V1G3, ATP6V1H, CTSD, FGF1,
FGF10, FGF16, FGF17, FGF18, FGF19, FGF2, FGF20, FGF22, FGF23, FGF3, FGF4, FGF5, FGF6, FGF7, FGF8, FGF9, FGFR1, FGFR2, FGFR3, FGFR4, FLT3, FLT3LG, FRS2, GAB1, GAB2,
GRB10, GRB2, HRAS, IDE, INS, INSR, IRS1, IRS2, KL, KLB, KRAS, MAPK1, MAPK3, NRAS, PDE3B, PDPK1, PIK3C3, PIK3CA, PIK3CB, PIK3R1, PIK3R2, PIK3R4, PTPN1, PTPN11, PTPRF,
SHC1, SOS1, TCIRG1, THEM4, TLR9, TRIB3
